GOBP_GAMMA_AMINOBUTYRIC_ACID_RECEPTOR_CLUSTERING
Mus musculus, MSigDB 2026.2.Mm, GO biological process

gamma-aminobutyric acid receptor clustering

Exact source: GO:0097112

Members (6):
Gphn Lhfpl4 Shisa7 Glrb Zdhhc12 Nrxn1
